Organism: Mus musculus
Source: MSigDB 2026.2.Mm, GO biological process

Members (58):
- Gclm (glutamate-cysteine ligase, modifier subunit)
- Enpep (glutamyl aminopeptidase)
- Furin (furin, paired basic amino acid cleaving enzyme)
- Ece1 (endothelin converting enzyme 1)
- Hagh (hydroxyacyl glutathione hydrolase)
- Mmp7 (matrix metallopeptidase 7)
- Anpep (alanyl aminopeptidase, membrane)
- Ide (insulin degrading enzyme)
- Ace (angiotensin I converting enzyme)
- Erap1 (endoplasmic reticulum aminopeptidase 1)
- Cndp2 (CNDP dipeptidase 2)
- Gss (glutathione synthetase)
- Klk1b1 (kallikrein 1-related peptidase b1)
- Tapbp (TAP binding protein)
- Slc7a11 (solute carrier family 7 (cationic amino acid transporter, y+ system), member 11)
- Pam (peptidylglycine alpha-amidating monooxygenase)
- Mme (membrane metallo endopeptidase)
- Cpm (carboxypeptidase M)
- Naaladl1 (N-acetylated alpha-linked acidic dipeptidase-like 1)
- Pcsk1 (proprotein convertase subtilisin/kexin type 1)
- Cpq (carboxypeptidase Q)
- Lancl2 (LanC (bacterial lantibiotic synthetase component C)-like 2)
- Npepps (aminopeptidase puromycin sensitive)
- Elane (elastase, neutrophil expressed)
- Aasdh (aminoadipate-semialdehyde dehydrogenase)
- Nfe2l2 (nuclear factor, erythroid derived 2, like 2)
- Cpe (carboxypeptidase E)
- Dmd (dystrophin, muscular dystrophy)
- Pcsk5 (proprotein convertase subtilisin/kexin type 5)
- Lgals4 (lectin, galactose binding, soluble 4)
- Trhde (TRH-degrading enzyme)
- Bloc1s6 (biogenesis of lysosomal organelles complex-1, subunit 6, pallidin)
- Lta4h (leukotriene A4 hydrolase)
- Thop1 (thimet oligopeptidase 1)
- Slc1a2 (solute carrier family 1 (glial high affinity glutamate transporter), member 2)
- Cryaa (crystallin, alpha A)
- Ggt1 (gamma-glutamyltransferase 1)
- Lancl1 (LanC (bacterial lantibiotic synthetase component C)-like 1)
- Fam3d (FAM3 metabolism regulating signaling molecule D)
- Klk5 (kallikrein related-peptidase 5)
- Cpd (carboxypeptidase D)
- Adamts13 (ADAM metallopeptidase with thrombospondin type 1 motif 13)
- Lancl3 (LanC lantibiotic synthetase component C-like 3 (bacterial))
- Eif2ak3 (eukaryotic translation initiation factor 2 alpha kinase 3)
- Abcb9 (ATP-binding cassette, sub-family B member 9)
- Lnpep (leucyl/cystinyl aminopeptidase)
- Klk7 (kallikrein related-peptidase 7 (chymotryptic, stratum corneum))
- Nln (neurolysin (metallopeptidase M3 family))
- Bdh2 (3-hydroxybutyrate dehydrogenase, type 2)
- Mgst2 (microsomal glutathione S-transferase 2)
- Tpp1 (tripeptidyl peptidase I)
- Gclc (glutamate-cysteine ligase, catalytic subunit)
- Cpz (carboxypeptidase Z)
- Ctsh (cathepsin H)
- Nod2 (nucleotide-binding oligomerization domain containing 2)
- Cpa4 (carboxypeptidase A4)
- Slc1a1 (solute carrier family 1 (neuronal/epithelial high affinity glutamate transporter, system Xag), member 1)
- Cpn1 (carboxypeptidase N, polypeptide 1)

Set: GOBP_PEPTIDE_METABOLIC_PROCESS
peptide metabolic process
Exact source: GO:0006518
